Organism: Homo sapiens
Source: ChEA3 tissue library, lung
Content: genes co-expressed with the factor in samples of this tissue

Co-expressed genes (300):
HNRNPM PTBP1 RHOT2 HNRNPA2B1 HNRNPD NDOR1 SRRT TMEM259 FZR1 CLASRP KRI1 SNRNP70 CDK11B TAF15 CHTF18 USP21 DCAF15 RAD54L RP11-22B23.1 CHERP DNAJC11 HNRNPAB POLR2A SART3 SF1
RTEL1 NOP2 AC093838.4 PRCC NUCLEOLIN SMG5 EZH2 RNF31 MYBBP1A PANK4 TOP3B ILF3 GGA3 CXXC1 PPAN SRRM1 INCENP AURKB SAFB2 PRPF38B SART1 REXO4 FANCA KIFC1 TRPC4AP
ZNF384 CCAR2 ZNF653 ZNF142 WDR4 USP36 BRME1 CEP131 DHX16 SMPD4 DHX37 PNN E4F1 PRRC2A SNRNP200 TROAP IGHMBP2 EWSR1 DDX23 ISYNA1 PXN CSNK1G2 MAP3K14 ATXN7L2 UBTF
SRSF9 HNRNPC DDX12P ZNF775 SNAPC4 RAVER1 NOC2L TARDBP FANCG MCIDAS CDK11A PKMYT1 DNMT1 KIF22 SCAF4 FOXJ3 CCDC137 SRSF2 SRSF10 RCC1 STK11IP CLK2 POLD1 YBX3 CTPS1
KHDC4 ABCF1 FBF1 FBXL6 CDCA8 CEP85 GBX2 TEDC1 CDCA3 ATG4B VARS1 LRCH4 MSH2 DDX46 DDX27 RNF123 SACK1D CACTIN TJAP1 RRP9 PRPF6 DDN SF3A2 DHX38 LRPPRC
LLNLR-304A6.2 PITX3 VAX2 NCAPH RPS6KB2 ZNF282 SGTA NASP THOP1 MBD1 RP11-474G23.1 REEP4 ODF2 DUS1L HGS RING1 SFPQ NOC4L CDK8 ATP13A1 ACAD9 EDC4 AC006486.9 MAGOH HNRNPU
DDX11 RRM2 RBM19 DAP3 RFC5 PRKRIP1 ZBTB48 WRAP53 CBX1 ZNF740 RRP7BP ZBTB17 AJM1 DOHH RBM33 UPF1 DIDO1 MEN1 GPHN RBM14 HOXD11 INTS11 GTF2H4 KCTD13 FBRSL1
AKAP8 GAPDH WBP11 HROB EXOSC10 BOLA2P1 MCM7 RP11-475E11.9 CTB-60B18.22 ADCK5 PWP2 ANP32E USP39 ELAC2 PNKP RANBP10 KREMEN2 RNF126 MCM3 AC006538.4 PHRF1 HJURP TCERG1 ZNF786 ZNF767P
LIG1 UCKL1 UHRF1 SF3A1 GPATCH3 PUS7 CTD-2139B15.1 SRSF1 THRAP3 ARFGAP1 SNRPA XXBAC-BPG246D15.9 AC005307.3 PPRC1 WDR70 PPIL2 DDX54 UBE2S TELO2 TYK2 CCDC61 NSUN2 TMCO6 POLG INO80E
PLEKHN1 IQGAP3 TRAPPC14 BCL2L12 OR10AE3P BUB1 ALYREF ANKRD63 NCAPD3 U2AF2 CDCA2 DDX31 SF3B4 MDC1 SUPT16H REXO1 KCNC3 NOLC1 RP11-49P4.7 CDC45 BRD8 TAF1C DCAF8 RBM25 PRDM13
CNOT3 DCAF1 RBM39 CEP164 CPSF7 ANP32A CDC20 H1-10 KIF4B CLUH HAPLN2 ZFYVE27 CALR3 TRAIP CIAO1 PDCD11 PMS2P1 PAXBP1 C19orf81 CPSF1 HCFC1 CDK2 SLC5A6 KLHDC4 ZGPAT
QSOX2 SRCAP PTCD3 INTS15 RAD51AP1 CRTC2 MYBL2 SSBP4 RBM15 TWNK PIP5K1A ZNF692 PEX14 CTU2 HIRA TRMU RP11-109L13.5 HOXD9 TEDC2 HNRNPA1 KLF2P3 TEAD4 FAM168B CCDC97 NAT10

Transcription factor: SAFB (scaffold attachment factor B)
